Organism: Rattus norvegicus
Source: Alliance of Genome Resources disease annotations
Evidence codes: IEA electronic annotation

Associated genes (1):
- Pigc (phosphatidylinositol glycan anchor biosynthesis, class C): implicated via orthology, IEA based on PIGC (Hsa)

Disease: glycosylphosphatidylinositol biosynthesis defect 16
An autosomal recessive intellectual developmental disorder that has material basis in homozygous or compound heterozygous mutation in the PIGC gene on chromosome 1q23.
Identifier: DOID:0081223
Synonyms: intellectual developmental disorder, autosomal recessive 62; mental retardation, autosomal recessive 62; MRT62
Parent terms: is a autosomal recessive intellectual developmental disorder; is a Glycosylphosphatidylinositol Deficiency
